Organism: Caenorhabditis elegans
Source: Alliance of Genome Resources disease annotations
Evidence codes: IEA electronic annotation

Associated genes (7):
- ZC443.1 (NADP-dependent oxidoreductase domain-containing protein): implicated via orthology, IEA based on AKR1D1 (Hsa)
- C01G5.5 (NADP-dependent oxidoreductase domain-containing protein): implicated via orthology, IEA based on AKR1D1 (Hsa)
- C07D8.6 (NADP-dependent oxidoreductase domain-containing protein): implicated via orthology, IEA based on AKR1D1 (Hsa)
- F53F1.2 (NADP-dependent oxidoreductase domain-containing protein): implicated via orthology, IEA based on AKR1D1 (Hsa)
- Y39G8B.1 (NADP-dependent oxidoreductase domain-containing protein): implicated via orthology, IEA based on AKR1D1 (Hsa)
- C56G3.2 (NADP-dependent oxidoreductase domain-containing protein): implicated via orthology, IEA based on AKR1D1 (Hsa)
- exc-15 (NADP-dependent oxidoreductase domain-containing protein): implicated via orthology, IEA based on AKR1D1 (Hsa)

Disease: congenital bile acid synthesis defect 2
A congenital bile acid synthesis defect characterized by rapid progession of severe cholestatic liver disease, decreased levels of chenodeoxycholic acid and cholic acid in the serum and urine, and malabsorption of fat and fat-soluble vitamins that has material basis in homozygous or compound heterozygous mutation in the AKR1D1 gene on chromosome 7q33.
Identifier: DOID:0111069
Synonyms: AKR1D1-RELATED CONDITION; AKR1D1-RELATED DISORDERS; Bile acid synthesis defect, congenital, 2; CBAS2; cholestasis with delta(4)-3-oxosteroid 5-beta-reductase deficiency; congenital bile acid synthesis defect type 2 (CBAS2)
Parent terms: is a congenital bile acid synthesis defect
